Araneus ventricosus: curated Gene Ontology annotations
Source: UniProt-GOA
Evidence codes: IDA direct assay; IEP expression pattern; IPI physical interaction; NAS non-traceable author statement

extracellular region (cellular component, GO:0005576)
- L7X735 (Chymotrypsin inhibitor): located in, NAS PMID:23499942

response to cold (biological process, GO:0009409)
- DAD1 (Dolichyl-diphosphooligosaccharide--protein glycosyltransferase subunit DAD1): involved in, IEP PMID:12781979

response to heat (biological process, GO:0009408)
- DAD1: involved in, IEP PMID:12781979

identical protein binding (molecular function, GO:0042802)
- K4MTL7 (Minor ampullate spidroin): enables, IPI with UniProtKB:K4MTL7 PMID:25093327

serine-type endopeptidase inhibitor activity (molecular function, GO:0004867)
- L7X735: enables, IDA PMID:23499942
- Q8T3S7 (Kunitz-type U1-aranetoxin-Av1a): enables, IDA PMID:23308198
